Disease: neurodevelopmental disorder with congenital cardiac defects and variable renal and ocular abnormalities
Species: Rattus norvegicus
Database: Rat Genome Database disease ontology annotations
Description: A autosomal dominant intellectual developmental disorder characterized by global developmental delay with hypotonia, mildly delayed walking and speech acquisition, impaired intellectual development ranging from learning difficulties to severe cognitive impairment, behavioral abnormalities or autistic features, and congenital heart defects that has material basis in heterozygous mutation in the KDM2B gene on chromosome 12q24.
Identifier: DOID:0070694
Synonyms: NEDCRO
Parent terms: is a autosomal dominant intellectual developmental disorder
Evidence codes: ISO sequence orthology

Genes annotated directly (1):
- Kdm2b (lysine demethylase 2B): ISO from OMIM; ISO from ClinVar PMID:25741868
